Organism: Schizosaccharomyces pombe
Source: Gene Ontology annotations
Aspect: cellular component
Evidence codes: EXP inferred from experiment; IBA biological aspect of ancestor

Genes annotated directly (2):
- mis4 (adherin Mis4): part of, EXP PMID:26687354; IBA
- ssl3: part of, EXP PMID:26687354; IBA

GO term: Scc2-Scc4 cohesin loading complex
A eukaryotically conserved heterodimeric protein complex (comprising adherin and the chromatid cohesion factor MAU2/Scc4/Ssl3) required for the loading of a cohesin, complex onto DNA.
Identifier: GO:0090694
Synonyms: Mis4-Ssl3 cohesin loading complex
Parent terms: is a SMC loading complex
